Organism: Danio rerio
Source: Gene Ontology annotations
Aspect: biological process
Evidence codes: IBA biological aspect of ancestor; IGI genetic interaction; ISS sequence or structural similarity

Genes annotated directly (3):
- gapdh (glyceraldehyde-3-phosphate dehydrogenase): involved in, ISS
- hif1al (hypoxia inducible factor 1 subunit alpha, like): acts upstream of or within, IGI with ZFIN:ZDB-MRPHLNO-100414-7, ZFIN:ZDB-MRPHLNO-100414-8, ZFIN:ZDB-MRPHLNO-100610-11 PMID:19123687
- siah1 (siah E3 ubiquitin protein ligase 1): involved in, ISS

Genes annotated directly: involved in, IBA (4):
fam162a, diablob, lmtka, map3k5

Further genes annotated to more specific terms (1):
dync1li1

GO term: neuron apoptotic process
Any apoptotic process in a neuron, the basic cellular unit of nervous tissue. Each neuron consists of a body, an axon, and dendrites. Their purpose is to receive, conduct, and transmit impulses in the nervous system.
Identifier: GO:0051402
Synonyms: apoptosis of neuronal cells; apoptosis of neurons; neuron programmed cell death by apoptosis; neuronal cell apoptosis; neuronal cell programmed cell death by apoptosis; programmed cell death of neuronal cells by apoptosis
Parent terms: is a apoptotic process
Child terms with annotated genes: retinal cone cell apoptotic process (1)
